Set: PMC6315376-mmc2.xlsx-Sheet1-Table S1 - Kinome Gain-Of-Function And Loss-Of-Function Screens Of WNT Signaling Identify AAK1 As An Inhibitor Related To Figure 1 AAK1
Species: Homo sapiens
Database: Enrichr library Rummagene kinases
Study: PMC6315376
Set type: gene sets mined from supplementary tables of open-access papers
Resource: https://rummagene.com/

Genes (318):
AAK1, ABL1, ABL2, ACVR2A, ACVRL1, ADCK1, ADCK2, AK2, AK3, AKT1, ALDH18A1, ALK, ARAF, ATP23, AURKC, AXL, BCKDK, BLK, BMP2K, BMX, BRAF, BRD3, BRD4, BRSK2, BUB1B,
BUB1B-PAK6, CALM1, CALM3, CAMK1D, CAMK1G, CAMK2A, CAMK2G, CAMK4, CAMKK2, CAMKV, CASK, CCL4, CCL4L1, CCL4L2, CDC42BPG, CDK10, CDK16, CDK18, CDK2, CDK20, CDK4, CDK6, CDK7, CHKA, CIB1,
CIB4, CKB, CKM, CKMT1A, CKMT1B, CKS2, CLK1, CLK2, CLK3, COASY, COQ8B, CSF1R, CSNK1D, CSNK1E, CSNK1G1, CSNK2A1, CSNK2A3, CSNK2B, DAPK2, DAPK3, DCK, DCLK2, DDR1, DGKA, DGKB,
DGKK, DLG1, DLG3, DSTYK, DYRK2, DYRK3, DYRK4, EGFR, EIF2AK2, EIF2AK4, EPHA1, EPHA2, EPHA6, EPHB4, EPHB6, ERBB2, ERBB3, ERN1, EXOSC10, FASTK, FASTKD1, FES, FGFR1, FGFR3, FGR,
FLT4, FN3KRP, FPGT-TNNI3K, FYN, GALK1, GCK, GLYCTK, GRK3, GSK3A, GUK1, HCK, HIPK2, HIPK3, HIPK4, HSPB8, IKBKE, ILK, INSRR, IP6K2, IP6K3, IRAK4, ITPKB, JAK2, KDR, KSR2,
LAMTOR3, LATS1, LATS2, LCK, LIMK1, LMTK2, LRGUK, MAGI1, MAP2K5, MAP2K6, MAP3K11, MAP3K12, MAP3K14, MAP3K20, MAP3K7, MAP4K4, MAPK1, MAPK10, MAPK12, MAPK14, MAPK3, MAPK4, MAPK6, MAPKAPK2, MAPKAPK3,
MARK2, MARK3, MAST1, MAST2, MEX3B, MINK1, MKNK1, MKNK2, MOS, MPP1, MPP2, MPP4, MPP7, MST1R, MVK, MYLK2, MYO3B, NADK, NAGK, NEK10, NEK11, NEK2, NEK3, NEK4, NEK5,
NEK6, NEK7, NEK8, NME1-NME2, NME2, NME2P1, NMRK2, NPR2, NTRK1, NTRK2, NTRK3, NUAK2, OXSR1, PAK2, PAK6, PALS1, PANK3, PANK4, PAPSS1, PCK2, PDGFRA, PDGFRB, PDHA1, PDK1, PDPK1,
PDPK2P, PDXK, PEAK1, PFKFB3, PFKP, PHKA1, PHKA2, PHKG1, PHKG2, PI4K2A, PI4K2B, PI4KB, PIK3C2G, PIK3C3, PIK3CG, PIK3R1, PIK3R3, PIK3R4, PIP4K2C, PIP5K1A, PIP5K1B, PKLR, PKM, PKMYT1, PLK1,
PLK2, PMVK, PNCK, PRKAA1, PRKAA2, PRKAB2, PRKACA, PRKACB, PRKAR1A, PRKAR1B, PRKAR2A, PRKAR2B, PRKCB, PRKCI, PRKCZ, PRKD1, PRKD2, PRKG1, PRKG2, PRKX, PRKY, PRP4K, PSKH1, PTK2, PTK2B,
PTK6, PXK, RAF1, RBKS, RFK, RIOK2, RIOK3, RIPK1, RIPK2, ROR2, RPS6KA2, RPS6KA3, RPS6KA4, RPS6KA5, RPS6KB1, RPS6KB2, SCYL2, SCYL3, SGK1, SGK2, SH3BP5L, SLAMF6, SNRK, SPHK1, SPHK2,
SRPK1, STK11, STK17B, STK25, STK32A, STK32B, STK32C, STK38L, STYK1, SYK, TEC, TGFBR2, TGFBR3, TIE1, TK1, TKFC, TLK1, TNK1, TNNI3K, TP53RK, TPK1, TPR, TPTEP2-CSNK1E, TRIB3, TRPM7,
TSSK1A, TSSK1B, TSSK6, TTK, TWF1, TWF2, TYK2, TYRO3, UCK2, ULK2, VRK1, VRK2, VRK3, WHR1, WNK1, XYLB, YES1, ZAP70
